Organism: Homo sapiens
Source: Enrichr library Rummagene transcription factors
Set type: gene sets mined from supplementary tables of open-access papers
Resource: https://rummagene.com/

Genes (93):
ABCG1, ACSL5, ADD2, ADGRE1, AFAP1L2, ALDH3A1, ANKRD33, ANO9, ANXA8, ANXA8L1, AREG, ASB2, BAG3, BLNK, BMPR1B, CACNA1G, CD180, CD200, CFAP91, CHGA, CNTNAP3, CNTNAP3B, CNTNAP3C, COL5A1, COPZ2,
CORO1A, CTBP1, DPYSL3, EFEMP1, EPHX2, ESRP1, F2R, FCGR2A, FCGR2B, FCGR2C, GABRP, GLMP, GNG2, H1-0, HBE1, HBG1, HBG2, HSPA1A, HSPA1B, IL33, INHBA, KIF21A, KLF8, KRT23, KRT5,
LDHC, LDOC1, LMNTD1, LRATD1, LRRC41, MAP1LC3A, MARK1, MMP7, MYD88, NCALD, NEDD9, NREP, OR51B2, OR51B4, OR51I1, OR52H1, PBX1, PDPN, PGF, PLIN2, PPP1R1C, RRAD, RXFP1, SELENBP1, SFRP1,
SH3TC1, SLC47A1, SLC47A2, SORCS1, ST14, STAT5A, STON2, STRA6, SUSD2, SYT12, TACSTD2, TCF4, TINAGL1, TNS1, TRO, UBQLN3, UBQLNL, XAF1

Set: PMC4905481-oncotarget-07-11397-s002.xlsx-CtBP1 KD-Unnamed 1 AR
Study: PMC4905481
